Organism: Homo sapiens
Source: Enrichr library ENCODE TF ChIP-seq 2015 (part 2 of 2)
Set type: target genes near binding peaks of a transcription factor in ChIP experiments
Resource: http://genome.ucsc.edu/ENCODE/downloads.html

Genes, continued:
MIR504 TP53RK TRAPPC3 VN1R4 TSHZ1 POLR1D MT1IP LARP4 CLCA3P PCYOX1 POLA2 ABHD3 TTLL13 LINC02716 BUB3 CDC42EP2 NDUFAF1 KISS1R VPS16 ZFR BNIP3L CFAP20DC GFM2 SNORD114-19 PARP14
AATF GIPR TMEM141 PCLAF WDR26 TACO1 RBBP6 ZNF12 STXBP5L IDUA PELI3 H2BC10 FLJ36000 CCSAP CPEB1 R3HCC1 NAA15 BRME1 ZMIZ1 TKFC ALDH6A1 MSRB2 SNAR-B1 TAS1R1 MADCAM1
KRTAP20-1 DNAJC25-GNG10 NCAN MIR1184-2 WNT2B ZAN NBAS UFD1 RPUSD2 MAML1 NNAT CAPS ZDHHC16 SNORD1A LSM1 MED7 SEL1L ZDHHC4 LOC100506012 USP39 FUNDC1 ZC3H10 NUDT21 BTRC JOSD1
POM121 STAC3 KRT10 VMP1 GEMIN2 CLPSL1 MIR518F SLC25A24 LPCAT1 FEM1A LOC728739 UBE2A SGTA OR51V1 CBR1 TNRC6A STAG3L4 PKM MIR4748 RIPK2 LOC100130954 CDKAL1 CCL16 DLL4 TMEM45B
KIF15 NR1H2 EPB41 RHOG PGAM1 SLC25A22 ST20 NFYB LOC219731 MZT2A OR10J1 GLRX MLF1 POP1 PKP1 KRTAP22-1 IKBKB TBC1D16 ARMCX3 FLJ36777 FLJ35390 CDK2 STX18 PTPRVP SHCBP1L
POLR1C NABP2 NFKBIE SSH1 SLC25A42 SRP68 LOC100133957 FBXL20 DLG2 CTDP1 KRT27 ERGIC1 ASAH2 FPR2 AMACR MAMDC4 RTF2 KRTAP2-1 TESK2 RBM5 CHD9 SMUG1 P2RX7 GLCE STEAP2
ARL4D MCU MOGS ZNF415 RAB1A DDI2 MBD2 MIR4656 ELMOD3 UTS2 PARP3 SCARNA8 MIOS FLOT2 FBXO6 BTN2A2 KCNRG SLC7A6 PSMB6 CAT TAFA3 PPP2CA BIN3 RASA4 ZNF75A
CFAP410 CEND1 EML4 MIR23AHG CDKN1C ZBTB4 MIR654 MIR526A1 ZNF37A BRD3 HEXA-AS1 KCNQ4 KIAA1586 MIF-AS1 ZNF780B MAP3K13 ST7-AS1 PUSL1 INO80E RAB31 DDX56 AHCY DCUN1D4 FXYD6 CREBL2
TBC1D20 RRP1B MASP1 PTEN POLR2F IFNAR2 TMEM107 PIWIL1 SPINT1 RBX1 OFD1 LOC645752 LMBR1 RFXANK KDELR2 UBXN11 EXOSC1 PLAC9 SRGN GOSR2 CPNE2 MECP2 CAPRIN1 MIR558 TCTN1
ACYP1 C11orf96 ARHGAP27P1 MAPT FBL C1RL DENND10P1 ZCCHC8 VAMP1 SOHLH2 SMG8 PDIA3 KDM7A DNAL1 ITGA10 ATP5MG ST20-AS1 SKIL ABITRAM AIP NDUFC1 TOMM7 TSC1 PDP2 LOC729970
CA7 COG8 MCM8 LGALS3BP FANCG FBXL18 SAR1B TEFM CISD1 SLC5A7 DEFB112 CUL2 CTDSPL2 MIR539 CCL14-CCL15 PPP5C TOR1A FRAT1 WDR4 TYRO3P CDK7 RAB11B GAS2L1 MRS2 PDCD10
LCP2 DUSP19 TUBB6 SLC35E3 LOC100506655 FAM76A MIR4296 MIR376C H2AC16 TMEM250 TTC28-AS1 CCNY FSD1L NOL10 BRPF1 YKT6 MIDN LOC441242 DXO YTHDF1 BTBD1 C22orf23 TGDS TGM4 STAT3
RHOT2 LIAS MRPL58 SPX MIR1185-2 FOXJ2 NOL6 SNORD98 GBA2 UBE2J1 URGCP C9orf78 ZCCHC7 MIR4647 PALS2 STON1 NAA25 CDRT15P1 RAB14 GET1 IBA57 KRTAP22-2 NUSAP1 FASN ASCC3
IER5L ERICH1 KRT74 CRYZ NCAPG2 CDC14B PHGR1 WASHC4 HSDL2 SNORD48 LRP3 ZBTB5 COPS2 LOC100288123 CRIPT LINC01547 PPP2CB WDR5B WDR24 GSS NDUFB7 MIR3198-1 RUNDC1 GRB7 ZNF182
GATAD2A LOC100288069 ACTN4 CCDC140 BCKDK MYO18B DCAF4L2 WDR82 DBT TCAM1P ITPK1 IZUMO2 ZNF260 MRPS21 CNTNAP2 MOB1B FAM8A1 LOC439994 HAGH NIPSNAP2 WDTC1 LOC401980 ANK1 LOC100505666 MIR5047
RSPRY1 ZNF629 RBBP7 LOC284751 NDEL1 TMEM9 KLHDC8B SNX6 R3HDM4 SNRPE LOC386758 LOC80054 MIR101-1 MRPL20 CYP51A1 CYBRD1 STXBP3 TTC5 RRS1 YIF1A FAM110D ZNF596 MYO1C CEP57L1 SLC67A2
ORMDL2 NDUFB8 SAP30BP ZNF197 SLC9A3 EME2 PRH1-PRR4 LRRC25 FRG1 HIF1AN PTGER3 METTL2A GREB1L ELP4 CROCC STK11 STARD3 H2BC8 F10 DNAAF8 MRPS6 LMLN SLC7A10 TERF2 SNORD114-18
TMEM120A CAPN3 SLC52A2 SLX4 TTBK2 OR2B6 CDC73 NAB1 H3C7 ZFYVE9 AUH PHKG1 MIR1185-1 CCDC124 BEST1 PABPC1 TPPP CCL5 ZNF816-ZNF321P HSDL1 ANKRD33 MIR369 TUFT1 NKX6-3 BARX2
TMEM53 HSD17B11 TCF12 NFE2L3 LOC728392 CDK5R2 TRANK1 SGO2 REC114 FAM120C ITGB1BP2 GJC3 TET1 LOC144486 RNF10 SAAL1 TMEM259 ANGPTL4 ATRX MIR4292 ARHGEF4 FAM86C2P LOC729950 NRSN2 NAT14
HBP1 IGFL3 RWDD2B PPP6C RNF103 DHPS ISLR2 MIS18A PLA2G4B KATNAL1 PPA1 TNFSF9 ELANE S100G MIR3609 RPAP2 ZXDC CCS METTL26 MAB21L4 MIGA1 CNEP1R1 SFMBT2 SSU72 MIR519D
BAGE4 RTCA MYPN NPY5R LCN1 UQCRC1 SNORD114-6 PSTPIP2 CFAP276 PFAS MICU1 DHODH EMC10 SNORD114-7 IFITM2 TOLLIP CSAG1 PRSS53 CHD4 MIR3978 MATN1 SNORD114-16 RAB4B LOC554201 PAPOLG
ZNF408 TANGO6 PDE4C IRF3 C1QL4 COX14 ARMC7 LAYN AHCYL2 WASF2 CARS1 PHF1 RARS1 TLR9 AHRR ABCG5 BCCIP PNPT1 PITX1 DDX11L2 PKP3 ZNF251 ADCK5 MPST MIR630
ABHD14A-ACY1 JADE2 CLGN CT45A6 TMEM101 LOC255512 TMED1 APOBEC3C SNORD114-4 DDHD2 EIF3L NMBR SAFB2 CDKL3 PMS2 PTPA SPRR2D IL21R TNFRSF18 MIR302A PROSER1 RAB3IP LOC440944 MRTFA DUSP28
TXNRD2 MIR126 HUWE1 ZNF347 CDKN2C MDN1 MIR3064 RALGAPB MIR493 NRN1L COPB2 PMPCB KRI1 COMMD3-BMI1 TXNDC2 ERLEC1 DCP1B UBAP2L FAM156A TCHH MRPL13 EPHX2 BCL2L2 DNAJC27-AS1 LMAN2L
TRIM4 MGA SLC25A33 RAB7A DCAF10 LINC00112 HS3ST3A1 OSTM1 MNAT1 CCND3 MIR3908 ZC4H2 PATL1 POLG ISYNA1 DCPH1 LRRC8E NDUFA3 PYGB KLF2 CFL1 MIR1206 SLC25A51 ERO1B NSMAF
RDH13 MAFG-AS1 CCDC13 PCED1A ACP1 NUDC CELA1 FAM86C1P EMC3 MRPL55 SNAPIN ZNF44 SOD1 TOP3B INO80 UPF1 SLC22A1 SERHL2 GPALPP1 KRABD4 EFHB H3C6 STAT6 SLC39A11 OR51Q1
METTL3 RAB35 ABHD14A G2E3 NPY1R CYTH2 YWHAE CHMP5 BUB1B HOXB6 SNORD91B CDK11A PIGH NUP153 KLK13 UBE2T KCNC4 LAMA5 AIMP2 NBEAL2 ELK4 PGAM2 EIF4H ZNF707 ACTMAP
CCDC121 ZFX KRTAP16-1 LOC727896 LOC100379224 SLC25A5-AS1 ATRAID MOB3C DNAAF4 DNAJC24 UNC5B ZNF684 PSMC1 ABCB1 GFER POLH BET1L ZNF611 MRE11 TDRD12 SLC29A3 ZNF593 MRPL21 SNORD114-14 PAIP1
CCDC32 MIR655 GDE1 DLST RAB27A LBH EXOC3-AS1 LOC100130890 GUK1 CRISP2 MTX1 VWA5A TRAFD1 PVALB SP5 SESN2 CMBL DNM2 CLTA TBCCD1 PIERCE1 PHLDA2 YWHAB HADHA CYSTM1
ZCCHC3 NSUN5 PRUNE1 PDCD7 LOXL2 TP53BP1 CEBPD PTPN18 CDC34 MYD88 IGF1 MIR4294 AFF4 LORICRIN SACK1F PDCD1 LCE5A EIF2AK2 RABEP1 POLR1H IPPK NOTCH2NLA OR2AT4 PYCR3 NDUFB1
HNRNPU DAZAP2 LILRA1 CIT AJM1 RSPH9 QSER1 IGHMBP2 FKBP1AP1 PIM3 LETM1 CD33 LRIG2 THRA SERPINB9 LOC729013 CPTP ACTR2 MIR2117 MIR4703 MIR376B SYDE1 TMEM14A HYCC1 SLC25A1
LOC644961 USP49 HERC4 AKAP17A FIGNL1 MIR30C1 C5orf52 SNORD57 NCR3LG1 UBA3 ANGEL1 EID2B UQCRH VAMP4 CDHR3 PPP1CA MIR769 BZW2 MIR1322 GALNT12 OLFM1 PPP1R12B DCLRE1C LPIN1 RPL23AP53
RANBP3 PGLYRP1 MCM4 MIR196A1 EDRF1 GULP1 BAGE MIR517A SCARNA22 PGP VPS35L LCTL SCLT1 TYMS CNIH4 ETV3 SPIN2B DCST1 LOC646851 SBDS CDC42EP4 MMP17 E2F1 GTSF1 DNAAF1
NDUFA12 SMAP1 PPCS RPF2 SNORD63 CLCC1 FAM32A RAP1B QRFP CAPN1 SNRNP27 MUTYH PRPSAP2 ALKBH3 COPS5 TMEM115 MIR27A TRIM13 PSMC5 RNF130 NOC3L ITPR1 SLC25A44 ITGBL1 KMT2A
LCE6A CD27 PSPN HBB IGF2R POLM GNA13 RHBDF2 MAP3K3 UBE2Q2P2 PRDM8 CATIP NONO MLN NUFIP2 ISL2 HAUS6 ALOX15 ACTN1 TEX261 DHX30 ATP1B3 PIAS1 TM2D2 CD5
CHD8 LOC100132163 QRICH2 CORO7-PAM16 GTPBP4 RNF149 LENG9 WDFY1 LOC100293516 GPATCH2L SHARPIN EID2 LOC100507564 PRSS16 ANKRD13A SPOCD1 PHB2 CSTB EXOSC4 MEFV CBX1 DESI2 PRECSIT OPA1 LRP2BP
ZNF138 PLEKHG5 OR51I2 SDAD1 STK4 DYNLT5 CYP2B7P RPL10A SMC1A AGO3 PPP1R1A APOBEC3B MIR373 ZNF326 MIR485 ZNHIT6 ZNF274 FAM241A MIR217 EMG1 TEKT4P2 WDR47 MIR433 UEVLD LOC728819
TXNDC15 CEP76 C6orf52 AZI2 BTN2A1 PTGFRN FAM111A ZNF875 C5orf24 CCDC51 DDX17 MIR3661 RASSF3 LOC100129034 RUFY2 ZNF321P U2SURP CCDC127 TUBA1A SNAPC4 SNORD50A ZNF45 C1GALT1C1 MCFD2 UBB
MYH9 YIPF2 ZDHHC3 SNRPA MIR520B KBTBD6 CDK6 FBF1 ASPRV1 COPZ1 CHRNB2 DIAPH1 ERAS TMEM175 RBBP8NL MIR761 PHYHD1 KLRA1P SNORD114-5 ARPC4-TTLL3 SUPT5H ZNF442 LIMS2 FAM151A MAST2
EIF5A PRDX2 TPRG1L CWF19L2 TRRAP PGAP3 ARMC2 DCUN1D1 TK1 DDC GATAD2B MIR1238 ZNF215 H2AC8 GSK3A UBN2 DNAH3 PHF21A PKD2L2 TLCD3A NSDHL CDPF1 BMI1 CTSB IWS1
FANCD2 LOC100130148 ANXA5 NICOL1 DOK1 TNK2 KYAT1 NSD2 PRUNE2 CENPK ZNF230 TCOF1 TRIM11 TOMM22 CCL15 NELFCD RNU11 KHSRP MIPOL1 BICRA TMEM214 WDR33 SNIP1 CERS2 MIR4663
CPLX3 APBA3 ETFB ITSN2 TSLIG3B MCM3AP-AS1 LOC100128292 USP2 TMPRSS4 ILRUN SEC63 HBS1L MINK1 PEX19 DERL2 CTAGE9 SNN LOC100128787 ZNF227 FLJ45079 HOXC8 BUD23 ZNF25 GCC1 CTNNB1
GTF3C5 ZNF765 TEX101 MIR371B HSF1 RAD51B TMEM68 SPATA31J1 SLC6A17 LOC100189589 CDC42BPG CHP2 SNORA80B SPACA7 TNNC1 PAEP ZFAND3 SPAG7 CD37 TTC23L MIPEP UBR1 CLCF1 DDB1 MIR4706
RDH8 RFK WDR7 ZNF213 DRC8 CRYZL1 PDE4A YWHAQ GNG7 SNORD114-24 UTP14A EPG5 DEPP1 NT5C1A C3orf62 SLK AGL TMEM186 VSIR TMEM219 ABCA15P RNASE12 ANKLE1 USP46 ZNF180
ADGRE5 HMX2 SFMBT1 RBMX2 LUZP1 CDKN1B BEX2 ECSIT OSER1 ZNF253 H2AZ2 CMTM2 GTF3C6 RIMBP3 SPATS1 SNAR-D ENDOG WHAMMP3 LOC729668 SPOCK2 P4HTM SPRTN LSM3 SEMA3B NUP85
USP4 PLA2G12A YPEL3 SNORD96B ACTR6 ANXA7 LINC00184 PSMD4 LOC100272217 MIR597 CLK1 PAGR1 EGR1 EGF FAM149B1 DMPK MIR644A FBXO28 ZNF564 LACTB PGM2 ZSCAN25 SLC22A20P KIF4A GRPEL1
LTC4S EEF1A2 PPRC1 NUDT16 CCT6A2P PARD6B CHRNA4 RAD51C ASPG DDX49 RILPL1 CIAO3 CEACAM18 DUS2 RBM14 ANP32E ITFG2 FAXDC2 SYAP1 SORBS1 CHTF8 USP15 XPO7 CARD14 JMJD7-PLA2G4B
ZRANB2-AS1 ACD SSC5D CMTM1 LOC100505783 CCDC120 C1GALT1 SNX4 TMPRSS11GP EDEM1 SCAND2P APOOL ZKSCAN4 SPATA21 CASTOR1 GOLGA4 RAD9B AGBL2 GTF2H3 NCAPH2 TRMT13 LRCH4 MPZL2 LOC574538 SEMA7A
NUBP1 MIA SNU13 MARK3 MIR1-2 BAIAP2 GTPBP2 ECE2 POGLUT1 SELENOO GUSBP1 LOC643669 SLC7A6OS ATG4D MSH6 NDST2 ZNF700 KRTAP6-3 ETV5 H4C7 LRRC8A LOC678655 ULK1 MISP RNASE11
HDGF SRP14 AKIRIN1 MOSPD2 MIR154 SP1 TENM1 SPATA9 LOC389705 WDHD1 GLB1L CCNQ FAM50A MEGF8 TRIM50 CD177 MIR412 SIKE1 LINC00221 FAM204A GRWD1 GMPR JPT1 ZKSCAN1 MBD3
TTC27 COG1 ANKRD53 ZNF426 GON4L SNORA50A IL17RA LOC284998 LONP2 SNX8 ZNF223 RIGI FBXL8 ZSCAN12 RAD52 NUDT3 COPG2 AP4B1 NOVA2 SLC39A6 MIR610 RALBP1 BORCS5 EFL1 ZC3HC1
ZBTB44 LOC100506795 CEP72 CYP4X1 STX4 DDX27 H2AC4 CRACD MOSPD1 RLF CMTM3 ERICH4 NANOS1 KRT8P41 SLC68A1 S100A6 LOC388588 MIR376A2 LGR4 MORC3 ATP6V1C2 EIF2D DNLZ DCST2 NRM
COMMD3 CNOT10 PXT1 LOC401320 TOE1 CHRNB1 VPS18 PHTF1 NSMCE4A PABIR2 DNAJC14 TRPV1 TCP1 FAM114A2 SLC7A5 COPS7A MIR765 PBK CTR9 MIR1225 KLF11 VPS28 ZNF473CR CAD SPACDR
CARD11 MIR4515 TMPRSS9 HTT SAA2-SAA4 NPHP3-AS1 GARIN5A SHMT1 HLCS CDH13 R3HDML LMTK2 CAPG NFKBIB HOMEZ NMU PPIE TMEM129 PI4K2A HAS3 CDCA5 MANEAL COA4 MIR659 NSA2
CFAP144P1 ALAD MIR24-2 SLC45A4 ABHD5 RSPH1 NFIX WNT10A SNORD126 SPPL2B ANKRD49 UCMA ZNF669 USP21 MIR381 CEP120 ZNF761 LOC100129387 SH3BGR PSMD8 LOC642852 LRRC39 UQCC1 METTL5 OTUB1
RNF7 ZNF440 GARS1 NOLC1 PHRF1 ACSL1 SNORA15 STARD3NL SARS1 LINC00852 FGF8 CDC7 MSX1 DPYSL5 PPIA MIR4314 EEF2K CAPN7 TFIP11 ARHGEF18 MIR4746 PITPNM2 ZNF578 RPAP3 MBNL2
SNAP29 DHX58 LOC100131234 STRA8 RAB24 SSNA1 MIR1288 DRG2 JAK1 TMEM43 GET3 ALAS1 MIR371A GADD45B NPAS4 KHNYN LOC285074 MAP2K2 SNX19 ZNF469 HSD17B10 SIRT4 SAC3D1 IFT25 ACAD9
TRIP4 EAF1 METTL4 EPS15 LOC100271836 TOPORS CEP170 MAGOH LOC146513 MYH14 TOR2A SCN8A MIR519B CHCHD1 PPP1R21 ADPRHL1 ABCD1 TWNK GABPB1-IT1 CCDC154 EXD3 EIF1AD INTS5 DYNC2LI1 MMP11
APBB3 ZNF843 EXOSC10 BPNT2 CYP2W1 ACSL3 PTPMT1 FLJ12825 PIK3R4 CROCCP3 ARHGAP35 FNDC7 TOR1B CHD1 PTTG1 FKBP1A-SDCBP2 TMEM126B NINJ1 HSF2BP MIR668 CTRL TUBGCP3 ZMAT5 RPL9 VPS37C
EDC4 VAPA NOL9 MGARP MTG2 PCBP4 PLPP5 TDP1 CDC27 FARSB ZNF805 HSPA12B RABGGTA NALCN RNF40 LILRA4 TUBA4B IFT70A MIR376A1 ZNF394 TAB1 RNF4 MITF SNORA17B TMEM25
LSM14B MFAP3 SNX17 RSPO1 YEATS2 TAF7L MXD3 HS3ST6 ZFYVE1 IL34 FNBP1 MT1X HYAL1 GHRLOS VAC14 IQCB1 CCDC8 PSIP1 LITATS1 LOC143666 B4GALNT1 RPAIN DFFB INGX ISCU
TST TFR2 RETSAT KLHL23 MATCAP2 TNFRSF1B LDAF1 PRMT1 PCSK9 MROH7 AGAP6 PRO0611 COMP CHTOP CHIC2 HSD17B7P2 GLRX2 MRPS18A MIR145 SKI ANKRD26 P3H1 MIR323B POLA1 SNX3
DCTN5 TRIP6 BATF3 ZNF595 RYR3 TADA3 ATP6V1C1 KMO RFPL4B HBG2 TRIM59 RABAC1 TAS1R3 CNNM3 FUT6 ABHD12 AXIN1 MIR4729 TEP1 SVOP NF1 CA8 MIR939 ZFP41 SNORD114-1
BCL7C PDCD2L OAT MIR525 SLC30A2 DLX6 TRMT10C PTRH2 GTF2F2 MIR3654 OXNAD1 ZNF841 ZNF816 AIRIM WDR75 UPK3A PIH1D1 ADARB1 APLNR FAM13B MRFAP1L1 CTDNEP1 HARS1 TCHP CDCA3
MTMR1 SPATA31G1 FKBP1A KRT32 FAM53C SNORA71D TMEM62 MED21 SPDYE3 AGFG2 KDR DAD1 MORC2 RPSA2 USP20 SEC16A TMEM256-PLSCR3 POP7 H2BC5 FBXW11 ZNF799 ENOSF1 STIP1 CDK10 ZBTB33
MRPL45P2 NHP2 IL10RB TRPV5 DOT1L PIDD1 NSMCE2 COQ8B TSR1 DBNL SERHL SLC34A1 AFP ATG14 SLC7A5P2 CIAO2A MRPS34 HYAL3 KAT2B GINS1 ADO LENG1 ZNF718 MIR410 TALDO1
BCL7A FAR2 ORC5 CYP3A7 PSAT1 CEBPZ SCARNA15 TRIM6 RTL8C IDE LOC151009 CENPC UIMC1 RPP25L PHF6 ZFAND5 TRPM7 TTLL3 ASB8 ALKBH4 KLHL7 NANS MAGEA12 MUS81 TADA2A
NKIRAS2 FARP1 CTSV SHROOM1 HOXB2 PTK6 SEPTIN1 APOLD1 MIR3156-3 ZC3H18 PLPP6 PADI4 INAFM1 GINM1 SMURF2 SNORD114-15 LOC339298 TMEM203 PHKG2 KLB TNS2 WDR62 IL15RA PIP4P2 HHEX
PRTG TTC9C ETHE1 SHISAL2A RAB9A RHOC MMP28 ZNF620 NPM3 UBXN6 EPC1 SMG6 CD276 OBSCN CHRNA2 IFITM1 CHRNA10 CCL1 FRAT2 PPM1F TREM2 TCF25 LIN7C MIR4287 HSPA9
LSM10 NR1H3 KIR3DL3 RASGRP3 HOXB8 CCDC89 DISP2 MIR1181 FNBP1L SCNN1D BCAR3 WDR53 TUBG1 ZNF576 PCCA STK17A DRD4 ZNF8 MIR101-2 CDK5RAP1 MAGEA1 DNAJC27 MESD SPACA4 DYNLL1
DAPK1 CHAF1B GRAMD2A TAPBPL PHF13 MIR524 PRR12 DGCR6L ZBTB7B ADAM9 IGFL4 HPX MIR1224 MIR4783 FCGR2A CCDC12 HCK WDR18 GATA1 TMEM231 NOSIP FANCE PAK6 POFUT4 KRTAP20-4
EPHX3 DOK3 ST13 MACROD1 FCF1 FGF2 EIF2B1 SLC4A4 FRG1BP RNF126P1 SCGB1C1 CPQ BAGE2 ZNF551 MIR4678 ANKRD34A MAX SNORD114-3 MIR1234 MOAP1 IL5RA C12orf76 FOXRED2 MET RHCE
MIR523 NHLH1 OR1F1 ZNF281 LOC641298 STK16 RPA1 TMEM14B TOB2P1 EXOSC2 PPM1J MPI RREB1 CD151 IFITM5 NME3 CCDC180 RNF166 RFX3 SNORD114-25 DNASE1 NKAPL SNAR-B2 SELENBP1 CDCA7
UQCRFS1 MIR181B1 SYF2 ENTPD6 TMEM212 RAB42 UVRAG PMS2P5 ATOX1 LOC653486 AGFG1 WFDC3 CIB4 SNHG5 CTC1 SPEM2 PLXDC1 SUCLA2 RNASEH2A NPLOC4 TUSC2 C19orf38 ZNF846 UBXN1 DTX2
CSNK1G3 FUNDC2P2 FUBP3 NCBP3 ACLY IRGQ APAF1 SLC5A3 CARHSP1 DPH3 SMARCA4 ST7-OT3 IMP3 TYRO3 TCHHL1 CNOT3 NOP14 SCRN2 DHX33 LINC00479 DNAAF4-CCPG1 ANP32B SPINK4 RNF123 IGFALS
CIB1 POM121C MIR4468 AASDHPPT NOCT SUMF1

Gene set: POLR2AphosphoS2 K562 hg19
